GO term: trans, trans-farnesyl diphosphate biosynthetic process
Species: Xenopus tropicalis
Database: Gene Ontology annotations
Description: The chemical reactions and pathways resulting in the formation of 2-trans,6-trans-farnesyl diphosphate from prenyl diphosphate.
Identifier: GO:0045337
Synonyms: farnesyl diphosphate anabolism; farnesyl diphosphate biosynthesis; farnesyl diphosphate formation; farnesyl diphosphate synthesis
Parent terms: is a phospholipid biosynthetic process; is a terpenoid biosynthetic process; is a farnesyl diphosphate metabolic process; is a dimethylallyl diphosphate metabolic process
Aspect: biological process
Evidence codes: IBA biological aspect of ancestor

Genes annotated directly (1):
- fdps (farnesyl diphosphate synthase): involved in, IBA
